SLX4IP
Homo sapiens, miEAA, miRTarBase mature

microRNAs (22):
- hsa-miR-20b-3p
- hsa-miR-2114-5p
- hsa-miR-3137
- hsa-miR-335-5p
- hsa-miR-3664-3p
- hsa-miR-3929
- hsa-miR-4329
- hsa-miR-4433a-3p
- hsa-miR-4478
- hsa-miR-4524a-3p
- hsa-miR-4524b-3p
- hsa-miR-4695-5p
- hsa-miR-4757-3p
- hsa-miR-4768-3p
- hsa-miR-485-5p
- hsa-miR-510-5p
- hsa-miR-512-5p
- hsa-miR-5588-3p
- hsa-miR-5690
- hsa-miR-665
- hsa-miR-6884-5p
- hsa-miR-7977
